Gene list: respiratory bronchiolitis-associated interstitial lung disease
Species: Homo sapiens
Database: Harmonizome dataset DISEASES Text-mining Gene-Disease Association Evidence Scores
Description: An idiopathic interstitial pneumonia that is characterized by the accumulation of bronchiolocentric alveolar macrophages in alveolar spaces and interstitial inflammation and involves mild bronchiolar fibrosis and chronic inflammation. (Human Disease Ontology, DOID_0050158)
Set type: disease
Association: gene-disease associations from automated text-mining of biomedical literature
Measurement: association by text-mining

Genes (14):
CCL18, CCL19, CCL21, CTSK, CCR7, CCL13, NTS, MECP2, CXCL12, TIMP1, IL4, BDNF, NGF, NCAM1
